CFL1
Homo sapiens, Enrichr library huMAP

Set type: proteins that physically interact with the named protein or belong to its complex
Resource: http://proteincomplexes.org/

Genes (12):
ACTG1 CAP1 CAP2 CFL2 COBL CORO1C MYO5B MYO5C PPIAL4D SORBS2 SSH2 TWF1
